# prothoracic leg hair plate

Organism: Drosophila melanogaster
Source: Alliance of Genome Resources curated wild-type expression

Hair plate located on the prothoracic leg.

Genes expressed here (1):
- smid (smallminded): (adult stage, in situ reporter) PMID:11077417

Identifier: FBbt:00100298
Parent terms: is a hair plate; part of prothoracic leg
Child terms with annotated genes: hair plate of prothoracic coxa (1); hair plate of prothoracic trochanter (1)
